# capillary hemangioma

Organism: Danio rerio
Source: Alliance of Genome Resources disease annotations
Evidence codes: IEA electronic annotation

A hemangioma that is characterized by the presence of capillary-sized vascular channels without prominent epithelioid endothelial cells.

Associated genes (11):
- slc2a1a (solute carrier family 2 member 1a): marker via orthology, IEA based on SLC2A1 (Hsa)
- antxr1a (ANTXR cell adhesion molecule 1a): implicated via orthology, IEA based on ANTXR1 (Hsa)
- slc2a1b (solute carrier family 2 member 1b): marker via orthology, IEA based on SLC2A1 (Hsa)
- antxr1c (ANTXR cell adhesion molecule 1c): implicated via orthology, IEA based on ANTXR1 (Hsa)
- antxr1b (ANTXR cell adhesion molecule 1b): implicated via orthology, IEA based on ANTXR1 (Hsa)
- vegfaa (vascular endothelial growth factor Aa): marker via orthology, IEA based on VEGFA (Hsa)
- kdr (kinase insert domain receptor (a type III receptor tyrosine kinase)): implicated via orthology, IEA based on KDR (Hsa)
- antxr1d (ANTXR cell adhesion molecule 1d): implicated via orthology, IEA based on ANTXR1 (Hsa)
- ccn1 (cellular communication network factor 1): marker via orthology, IEA based on CCN1 (Hsa)
- flt4 (fms related receptor tyrosine kinase 4): implicated via orthology, IEA based on FLT4 (Hsa)
- vegfab (vascular endothelial growth factor Ab): marker via orthology, IEA based on VEGFA (Hsa)

Further genes annotated to more specific terms (13):
- ccnd1 (cyclin D1)
- cxcr4a (C-X-C motif chemokine receptor 4a)
- cxcr4b (C-X-C motif chemokine receptor 4b)
- dll4 (delta like canonical Notch ligand 4)
- eif2ak4 (eukaryotic translation initiation factor 2 alpha kinase 4)
- epas1a (endothelial PAS domain protein 1a)
- epas1b (endothelial PAS domain protein 1b)
- hey1 (hes related family bHLH transcription factor with YRPW motif 1)
- hif1aa (hypoxia inducible factor 1 subunit alpha a)
- hif1ab (hypoxia inducible factor 1 subunit alpha b)
- mmp30 (matrix metallopeptidase 30)
- vhl (von Hippel-Lindau tumor suppressor)
- vhll (von Hippel-Lindau tumor suppressor like)

Identifier: DOID:2725
Synonyms: capillary haemangioma; capillary hemangiomas; cellular hemangioma of infancy; congenital vascular hamartoma; congenital vascular naevus; infantile hemangioma
Parent terms: is a bone benign neoplasm; is a capillary disease; is a hemangioma; is a orbital disease
Child terms with annotated genes: pulmonary venoocclusive disease 2 (1); hemangioblastoma (12)
